Organism: Danio rerio
Source: Gene Ontology annotations
Aspect: molecular function
Evidence codes: IEA electronic annotation

Genes annotated directly (2):
- ganaba (glucosidase II alpha subunit a): enables, IEA
- ganabb (glucosidase II alpha subunit b): enables, IEA

GO term: Glc2Man9GlcNAc2 oligosaccharide glucosidase activity
Catalysis of the reaction: Glc(2)Man(9)GlcNAc(2)-[protein] + H2O = GlcMan(9)GlcNAc(2)-[protein] + beta-D-glucopyranose.
Identifier: GO:0106407
Parent terms: is a alpha-glucosidase activity
